# Apoptotic Keratinocytes Clearance Recession in Systemic Lupus Erythematosus

Organism: Homo sapiens
Source: Enrichr library Elsevier Pathway Collection
Set type: genes taking part in a curated pathway
Resource: http://www.transgene.ru/disease-pathways/

Genes (46):
CASP1 EGFR TXNIP HSPA1A TLR10 TBK1 IL18 IRAK1 TLR2 IL12A VAV1 P2RX7 IKBKB IL1A PANX1 SP3 MAP3K7 PYCARD HSPD1 IKBKG RAC2 TICAM1 IRF3 SP1 IRAK4
IL1B TLR1 IL10 MYD88 CAT TRAF6 TLR5 IKBKE HSP90B1 NLRP1 SFTPA1 NLRP3 CASP5 NFKBIA HMGB1 CHUK TLR9 IL33 TLR4 AIM2 TLR6
